# acetylcholine levels variant

Organism: Caenorhabditis elegans
Source: WormBase phenotype annotations

Animals exhibit variations in the amount of acetylcholine compared to control animals at a defined stage. Acetylcholine is the acetic acid ester of the organic base choline.

Genes whose perturbation gives this phenotype (7):
- unc-63 (Acetylcholine receptor subunit alpha-type unc-63): (allele) WB:WBVar00143040
- unc-41 (Putative stoned B-like protein): (allele) WB:WBVar00143075
- unc-13 (Phorbol ester/diacylglycerol-binding protein unc-13;Protein kinase C): (allele) WB:WBVar00142935; (allele) WB:WBVar00143104; (allele) WB:WBVar00143107; 3 more
- unc-18 (Acetylcholine regulator unc-18): (allele) WB:WBVar00142951
- unc-11 (Phosphatidylinositol-binding clathrin assembly protein unc-11): (allele) WB:WBVar00142932
- snb-1 (Synaptobrevin-1): (allele) WB:WBVar00088815
- unc-64 (Syntaxin-1A homolog): (allele) WB:WBVar00143062

Identifier: WBPhenotype:0000507
Parent terms: is a organism metabolism processing variant
